Gene list: periventricular stratum of r2BM
Species: Mus musculus
Database: Enrichr library Allen Brain Atlas
Set type: genes expressed above or below the brain average in a brain structure
Resource: http://www.brain-map.org/

Up-regulated or higher (301):
Pipox, Osm, Clcc1, Pdgfrb, Prpf40b, Serpinf1, Rnf111, Gpr101, Steap4, Cyp2e1, Otor, Bpifb2, Gemin6, Cacna2d4, Comtd1, Npm3, Tsen15, Tmem232, Lcn9, Folr1, Sorbs3, SLCO6A1, ZNF275, Btbd16, Tspan32,
Ascc1, Limd1, Irag1, Acbd7, Lctl, Psd2, Dchs1, Wrap53, S100a8, Tspan33, Ca14, Dock7, Frmd4a, Parp4, Ace, Tph2, Lrrc36, Hdac10, Ccnd3, Lrrc46, Dgkq, Zfp69, Igfbp2, Fam76b, Rrm1,
C19ORF44, Oca2, Nfya, Nubp2, Snx6, Grm6, Scrib, Tppp2, Dnali1, RSPH3, Nbeal2, Or52d1, Abo, Steap1, P2ry14, Cldn1, Elovl7, Pbld1, Spag4, Clic6, Tinag, Saxo4, Rec8, Nom1, Ebf2,
C1ORF234, Eci1, Vwa5b1, Pdpn, Dio1, Msx1, Susd2, Ss18, Gcnt3, Cmtm7, Minpp1, Cab39l, Syt4, LOC100129924, Dennd2b, Sod3, Smpdl3a, Lax1, Hoxc9, Ctnnal1, Pbxip1, Foxc1, Deptor, Kcnk7, Mybph,
Sox5, Rhod, Cep63, Rgs5, Rad9b, Slc28a3, Phkb, Prr18, Tor3a, Krt18, Tcn2, Idh2, Eya2, Tmem72, Tmem204, Colgalt1, Trpm3, Micos10, Tmem212, Ddx3y, Spata24, Or56a3, OR4C45, Trhde, Oit3,
Zscan29, Irx4, Ppfibp2, C1qb, Acadl, Ovch2, Nufip1, Fhip1a, Bbx, Gabpa, Ntrk1, Cdh5, Tmem205, Abcb8, Sostdc1, Mzf1, Spag16, Otp, Acad8, Ccl28, Spata18, Foxa3, Oas1b, Tmco1, Etfb,
Or1d2, Cd74, Drc11, Bloc1s1, Cldn2, Prps2, Rln3, C2ORF40, Wdr54, Igdcc3, Hemk1, Gpn3, Tekt1, Fign, Sema3b, Mep1a, Fmo4, ADH1C, Syt6, Ttc12, Clcn5, C9ORF64, Cenpp, Cd3e, Clcn7,
C8ORF4, Tab3, Acacb, Cgnl1, Ift70b, Mccc1, Emx2, Neurl2, Mab21l1, Gprc5c, Ly6g5b, Acaa2, Gp1bb, Mecom, Terf2, Pcdhb11, Asb14, Iqck, Dynlt4, Ybx1, Vwa3a, Wfdc2, Apoe, Hephl1, Mthfd2l,
Ctsc, Acsl1, Gm2a, Sgo1, Nek3, Nenf, Slc4a5, Slc17a8, Gys2, Gpr62, Osbpl1a, Capn13, Abhd2, Maob, Wdhd1, Crisp1, Carmil3, Ptgr2, Prss21, Lmo1, Fzd4, Foxj1, Alpl, Glb1l3, Parn,
Ak7, Zfx, Srsf9, Ghrl, Serpinb7, St6galnac2, Prss41, Nmb, Tff3, Nppc, Npc2, Armc2, ZNF558, Aqp1, Mapk15, Sumo3, Txnip, Lamp3, Dnai3, Mapkap1, Mr1, Odad1, Frat2, Alkbh1, Fgfr3,
Tjp3, Rnh1, Epas1, Erlin2, Corin, Efs, Tmem120a, Cndp1, Rnf103, Slc2a1, Kdm2b, Kif26a, Chsy1, Rhoc, Rnf166, C4ORF17, Epgn, Igfbp7, St8sia4, Dgat1, Crat, Gnpda2, Tmem67, Cobll1, Slc31a1,
Ccdc125, Hnrnpa2b1, Egflam, Cd36, Alox12, Kcp, C12ORF65, Dync2h1, Crip3, Gng5, Gfral, RNASET2, Sycp2, Slc24a5, Cenpk, Ucn, Wdr17, Gltpd2, Itgb5, Vps4b, Vcam1, Tbc1d9, Eogt, Slc6a1, Lhx4,
C1ORF228

Down-regulated or lower (300):
A1cf, Aadat, Acer3, Actl7a, Adam11, Adam2, Add3, Agpat5, Apoh, Araf, Arhgdib, Arhgef26, Arpc2, Arr3, Asrgl1, Atf7ip2, Atp23, Banp, Bcl2l11, Bet1l, C11ORF49, C16ORF93, C17ORF74, C1ORF162, C1ORF35,
C1qtnf3, C8a, C8g, Cabyr, Cbx2, Ccdc12, Ccdc134, Ccdc154, Ccdc33, Ccdc9, Cd302, Cd53, Cd79a, Cdc20, Cdca5, Cdk20, Cdx1, Ceacam19, Cep290, Cftr, Cgrrf1, Cidec, Clhc1, Cpt1b, Crabp2,
Crem, Cryba1, Crygc, Cstf2t, Cwc15, Cwc25, Cwc27, Cwf19l1, Cxcl13, CXORF56, CYP4A22, Dctpp1, Ddx46, Ddx56, Dele1, Derl2, Dhx32, Dkkl1, Dnai2, Dnm2, Dusp4, Eif3m, Eif4ebp2, Epc2, Ern1,
Esrp1, Esrp2, Evpl, Extl3, Fam110a, Fam32a, Fam98a, Fbln5, Fbxl20, Fcrl1, Fgg, Fgl2, Fmo2, Fndc7, Ftsj1, Fzd1, Gabra5, Gc, Gdnf, Get4, Golga4, Gpr34, Grhl1, Gsto2, Gtf2e2,
Guca2b, Guf1, Hacd4, Haus7, Hhipl1, Hk2, Hmgxb3, Hoga1, Hormad2, Hs2st1, Hs3st3a1, Hsd17b1, Hsd17b4, Htr7, Htra4, Hycc2, Icam2, Icam4, Igf2bp2, Il12a, Il17b, Il17rd, Il31ra, Irf2, Itih1,
Itprid1, Itprip, Katna1, KIAA2022, Klhl10, Krt1, Krt7, Ky, Larp4b, Lcmt2, Lenep, Lipm, LOC728637, Lrrc61, Luc7l, Ly96, Lypd6, Mc2r, Mccc2, Mcoln2, Mdfi, Med25, Med26, Mettl4, Mfap3,
Mid1, Mmp13, Mrgprx1, Mrpl51, Mtmr2, Mynn, Nmi, Nags, Nanp, Nans, Nars2, Neb, Nek2, Neto2, Neu3, Ninj2, Nnmt, Noc4l, Nol11, Nrap, Nrk, Nsmce4a, Nt5c, Nudt9, Nufip2,
Nxnl1, Nxt1, Obscn, Ogg1, Olah, Or10s1, OR1I1, Or51f2, Or52b2, Orc6, Osbpl10, Oxgr1, Pah, Paqr3, Parp9, Pcdhb3, Pcdhgb2, Pde8b, Pdzd8, Phf23, Phtf1, Phtf2, Pik3cg, Pla2g15, Plekhf1,
Plin5, Polr2h, Popdc1, Pou4f2, Ppil4, Prr23a1, Prr5, Prss33, Prss37, Psmd9, Tep1, Rab27a, Rab27b, Rarres1, Rbm12, Rcsd1, Reep6, Rfc4, Rfx7, Riok2, Rnase10, Rnaseh2b, Zfp36, Rnps1, Ror1,
Rpap2, Rps6kb1, Rrm2, Rwdd4a, Sack1a, Satl1, Scamp2, Scamp4, Scn3a, Sele, Serpina6, Serpinb2, Serpinf2, Sertad2, Sf3b3, Sfxn2, Sgca, Sh2d4b, Sh3bp2, Sirt7, Sla2, Slc12a4, Gda, Slc30a8, Slc33a2,
Slc41a2, Slc44a4, Slc50a1, Smc2, Smc4, Smc5, Sowahd, Sp6, Spata9, Spem1, Spint1, Spp2, Srpk3, Svbp, Syngr4, Sypl2, Tbx2, Tert, Tgm4, Tgm5, Tia1, Tiam2, Tlcd4, Tmem164, Tmem167,
Tor1b, Triap1, Ttc8, Ttl, Twf1, Uba7, Ube2q2, Ung, Usp15, Vmo1, Vps37c, Vrk2, Wdr19, Xpo7, Yipf4, Yipf7, Zbtb35, Zcchc24, Zdhhc4, Zfand2b, Zfp467, Zic4, Zkscan14, ZNF384, Zpld1
